yellow nail syndrome
Homo sapiens, Alliance of Genome Resources disease annotations

A syndrome that is characterized by an accumulation of protein-rich fluid (lymph) in the soft layers of tissue under the skin resulting in pleural effusions, lymphedema (due to lymphatic hypoplasia) and yellow dystrophic nails hat lack a cuticle, grow slowly, and are loose or detached.

Identifier: DOID:0050468
Synonyms: lymphedema and yellow nails; YNS
Parent terms: is a pigmentation disease; is a syndrome; is a lymphedema; is a Malformed Nails
Evidence codes: IAGP association of genotype and phenotype

Associated genes (1):
- CELSR1 (cadherin EGF LAG seven-pass G-type receptor 1): implicated, IAGP
